Epicardium-derived cell, Fetal heart
Homo sapiens, CellMarker 2.0

Papers: Association of Human iPSC Gene Signatures and X Chromosome Dosage with Two Distinct Cardiac Differentiation Trajectories. Stem cell reports 2019 (PMID 31668852)
Tissue: Fetal heart
Condition: normal

Marker genes (4):
- SNAI2 (snail family transcriptional repressor 2): experiment (PMID 31668852)
- DDR2 (discoidin domain receptor tyrosine kinase 2): experiment (PMID 31668852)
- ACTA2 (actin alpha 2, smooth muscle): experiment (PMID 31668852)
- VIM (vimentin): experiment (PMID 31668852)
